# PRG4

Organism: Homo sapiens
Source: miEAA, NPInter mature

microRNAs (18):
hsa-miR-103a-2-5p, hsa-miR-107, hsa-miR-1256, hsa-miR-130b-3p, hsa-miR-3127-5p, hsa-miR-3158-3p, hsa-miR-3199, hsa-miR-335-3p, hsa-miR-503-5p, hsa-miR-511-5p, hsa-miR-526b-3p, hsa-miR-544a, hsa-miR-626, hsa-miR-876-3p, hsa-miR-9-3p, hsa-miR-92a-1-5p, hsa-miR-942-5p, hsa-miR-98-5p
